Set: Turquise module gene list CRC (Normal and Cancer)
Species: Homo sapiens
Database: Enrichr library Enrichr Users Contributed Lists 2020
Set type: gene lists contributed by users
Resource: https://maayanlab.cloud/Enrichr

Genes (1123):
ARHGEF7, FAM89A, OR4C16, MCOLN3, OAS1, AKT3, MIR361, IFNA5, FERMT2, CRIPTO3, RNF152, FNBP1, NDC1, ZBTB8A, ZNF729, OR11H6, GUCY1A2, NSMCE2, GPR161, POC1B, XRCC2, SPRR2D, SEC61A2, OR2T4, CLDN22,
PPP1R2, ZNF136, SPA17, DNA2, MUC3B, TBXAS1, RFPL4B, SNHG16, OR8D2, NAT8, OR5AU1, PSMA3, TLR2, SLCO1B1, ANKRD22, ORC6, OR52N2, CCL3L3, CXCL5, TAP2, CRIP1, ADAM12, OR7E24, ZFAND5, SC5D,
ARL14, SHLD2, KIAA1671, MAT2A, TBC1D30, NRM, PVT1, RNF217, PSME2, SHMT2, TSPYL5, OGFRL1, SRGN, PDZK1, EFNA1, MIR340, ZNF585B, TYW3, ZXDA, IER3, MTMR2, TRMT11, MARS2, MIR146B, BTF3,
HEPH, EYA1, ADAMTS5, HCAR3, SOWAHC, CKAP5, MIR199A1, ERRFI1, OR8D1, COL3A1, TIGD2, KCNJ15, CCL18, RBMX, SPRR2G, ZXDB, PLCH1, TSEN15, SLC2A3, CD34, COA7, OR2D3, DCTN6, SPATA25, RPL36A,
BBS10, FUT8, DCUN1D5, EBPL, ANGPTL3, DSE, OR4X2, RAD54L2, SMIM10L1, KRTAP19-6, CHN1, SKA2, MRPL30, WDR64, SLC38A1, CBLL2, CSN1S2BP, MTHFD2, ASXL2, IFIT1B, RCC1, SPRR2E, BNIP3, MIR144, E2F7,
SV2C, TNFRSF10D, MAGOHB, OR1E1, COA6, ITFG2, SUB1, IFNA8, TIFA, CR2, TNFRSF10B, TERF1, SSB, ATP6AP1L, TNF, MIR505, SGTB, SERPING1, SMN1, COL6A6, ADGRF5, OR5T2, ZNF208, OR56A5, MALSU1,
METTL21EP, NARS2, OR6C75, CACNA2D1, TAS2R60, SLC51B, GJC1, AKIRIN2, TNFRSF10C, CLEC2D, ORC2, STAU1, OR10A5, YOD1, XTBD1, F2RL2, TMEM14DP, DDX27, CCT3, PTTG3P, YY2, OR2A5, CSGALNACT1, PARP8, NR1D1,
INTS7, NUS1, APOLD1, AGO2, TGFBRAP1, CKS2, CAPRIN2, SHISA9, BMP10, SERPINA1, OR1J2, AHCTF1, TFDP3, PDS5A, SNX10, MIR107, SNRPE, ZC4H2, MIR222, STC1, GSTM3, OR4F6, OR56B4, MIR299, TBC1D15,
DPY19L4, PIK3CA, KANSL2, EREG, PTPRR, RNF24, PTPN11, AAK1, LAPTM4B, PLIN2, TFDP1, CUTALP, COLEC10, NUP205, EGR1, CPNE1, MORF4L2, RPS6KB1, PHF6, MTPN, BTF3L4, KRTAP13-4, MSTN, OR4D6, MIR4435-2HG,
CCL22, KRTAP9-3, WDR31, OR5P2, DEFB135, ARHGAP29, TNFAIP3, RUMY3, ATL2, CSRNP3, SLC25A15, SLC38A6, CTTNBP2, GABRA4, CCDC71L, PTTG1, RIMKLB, UFM1, NEUROD1, USP32, UBXN8, PABPC1, OR1N2, DEFA5, INTS2,
CCL8, HEY2, OR1S1, FLRT3, BEND4, OR4A4P, OR10J5, SOWAHD, RHOB, KRTAP9-9, ALG10, HELLS, STAM, TRPC3, RASA2, SLC36A4, DHX35, RTN4IP1, GCSH, SFR1, PPBP, STAG2, IFIT3, MIR421, ATP5MF,
DSTN, AMN1, MIR369, C1GALT1, MRPL42, REPS2, OR2AP1, BRCC3, HEATR3, RAB29, DAB1, BHLHE40, NEK3, CLVS2, GJE1, RANBP6, MMP1, CHRAC1, TRDMT1, BRCA1, CD52, ZNF107, ANXA5, ZDHHC20, DUSP4,
DENND5B, MTUS1, KPNA1, ESCO2, KCNMB3, SUCNR1, RPL7L1, NOL8, MINDY4, VEGFD, TMEM178B, CXCL1, PCTP, TFPI2, GPHRA, OR2W1, OR6K2, OR5D18, HSP90AA4P, HDAC2, PLS3, MYH2, LSM5, SPRR2F, SPMIP11,
NFIL3, PPM1D, DDX21, AXL, UGGT1, SPRR2A, TRMT10C, POT1, FAABTP, CXCR2, SMAD3, PTTG2, MIR204, TSHZ2, CEP57L1, BHLHE41, MRPL17, OR10AD1, SLCO1B3, ID1, OR5H15, RSAD2, ABCG2, MIR599, CENPS-CORT,
PCDHB14, SASS6, OR1J4, SAE1, PNP, MOCS3, RBM34, MIR410, CRYZL2P, KRT18, PRR23B, MIR670HG, PCNX1, LRP6, KRTAP19-3, SMARCA1, OR10X1, PTPRJ, ABL2, CPLX4, TAF5, DEFB131B, PEX26, NAIP, CCL21,
PDE7A, TBC1D16, ARL4C, PECAM1, IFI27, SYT13, WDR5B, CCN4, SNRPD3, KCNIP4, RPF2, ADAMTS12, MGAT5, COXFA4, CXCR1, RFX3, MIR106A, MXRA7, SLC39A2, SNHG6, GGCT, TMEM97, FGA, ALG10B, PROX1,
MIRLET7E, MIR196A2, OR2T29, RDH10, MACC1, EIF2AK2, CALHM5, TOPBP1, MIR199B, SLPI, TAF5L, MIR449A, DKK2, BARD1, NHLRC1, CNR1, ATM, SOD2, PPA2, WASHC5, MAGEB5, EIF4A2, NORAD, GPHRB, RHOU,
TMEM33, CTBP2, ADAMTS2, LSM8, OR5T1, IL22RA1, ENC1, LIMS1, SLC5A1, RAP2A, SMIM13, GSPT1, NR2F1, OR2M7, RLIM, IMMP1L, MIR181A1, NUP188, MIR203A, DZIP1, CYP51A1, IFI27L2, MIR140, LINC-PINT, THY1,
OR2M3, ZNF91, APOO, PDZK1P1, KRTAP29-1, RAN, GEMIN2, SNHG5, TNFRSF10A, FKBP14, TFAM, FXR1, IGFBP5, CENPE, MIR493, PRR23A, ZCRB1, RHOQ, GPATCH2, PCDHB13, TNFRSF11B, TMEM100, IFNG, SPRR2B, HCAR2,
IRAK3, EIF3M, OR52D1, RRS1, LUM, TFF3, ASB17, HAT1, FLT1, UHRF2, OR2B6, GYG1, MFN1, EPHB2, AKTIP, MIS18BP1, SVOP, UBE2NL, MTF1, KRTAP13-2, KIF26B, TMEM67, OR51Q1, DBF4, PAIP1,
KIF20B, NOL4, UBE3D, SOX9, SESTD1, ADAT1, GRK3, OR2T12, OR5M8, CHRM3, MIR489, CACNB4, OR5H8, VPS35, AURKA, OR14J1, VN1R3, MNDA, DHCR24, COL1A2, VMP1, ANAPC1, OR2M2, PRR23C, PTPN20,
PMS2, MIR200A, SLC38A5, GPR180, OR1A1, AGT, TMEM14C, GNG4, CLDN23, PRMT1, LARP4, OR10J1, MZT1, KRTAP19-1, TMEM14B, TFPI, THUMPD2, MYH10, MANSC4, MAS1, PTPN12, TMEM139, MRPL11, WNK3, PDCD2,
EIF4E, FGF7, XPO5, OR9A2, MIR16-2, KRTAP2-2, ANXA11, OR6C65, MED12L, CKS1B, SPARC, NAMPT, GPN1, ZMAT3, BIVM, SDCBP, SLC25A33, IFNA13, MAGED2, OR10G2, KRTAP9-8, UBE2Q2, NDST3, TAS2R3, FANCF,
SLC3A2, SCML2, NDUFAF2, SMIM30, THOC3, PURB, OR9K2, PPA1, ICAM1, MIR17HG, FXYD5, TMEM41B, NDUFA1, RPS13, DCP1A, MIR363, KRTAP9-6, ADRA2A, HEPHL1, CENPS, ZFAS1, PHLDA1, RWDD4, OR4C12, ASPM,
FANCD2, FOXO3, OR10A2, KIAA0040, DCPS, PIGP, DMKN, MIR325, S1PR3, SPCS3, FAM217B, CCL11, TUBB, LIN7A, IFNA17, MIR203B, CBLL1, PARD6B, CGAS, CDR1, MIR181B2, MGAT4C, PHF14, FZD3, MDGA1,
G6PC3, MAK16, MRPL50, TGFBR2, TREM1, RUMY1, ATIC, SELL, APOBEC4, MIR221, SEC16B, ERLN, IFIT1, CADM2, TXLNG, SLC25A13, ALG3, GUCY1A1, ANP32CP, ERI1, OR2D2, LEKR1, LRRN1, KHDRBS1, CCL23,
SLC6A8, TATDN1, SLF1, PTPN14, MYBBP1A, ZNF438, MIR181B1, OR1A2, MIR301B, SLC12A2, MIR29A, MSH2, IPO7, IFNA1, PCDHB8, SHROOM4, UQCRB, PROK2, MGP, KRTAP2-4, TIAM1, IDS, G6PD, MUC1, CHML,
CLDN10, USP6, GNA12, KYAT3, ART3, ELK4, OR2AK2, RBPMS, IFNA2, C3AR1, OR2T8, OR5K3, OR52E4, IFITM2, PABPC3, TCF4, GPRC5A, FSBP, DIS3, DNMT3B, TYW5, MIR215, COX11, ZNF585A, ABHD2,
STX11, CCR1, MIR875, MIR451B, S100G, OR11A1, APOB, LEFTY2, PSME4, CLU, EIF2S3, NUCB2, TARDBP, CSTA, SUPT3H, NUDT19, GJA1, ARMC10, VN1R4, ARL8B, NFS1, TECTA, OR10W1, ASNS, RPEL1,
LURAP1L, IFNK, SNX5, PTPN13, SLC11A2, OR1E3, TPM4, PSMD1, LSAMP, SRP72, MUC20, OR5H2, MIR30D, RAD1, MSR1, PSMA6, KDSR, USP10, PROX2, CHD7, PPP1R3D, BBIP1, GDF15, SLC9A3, IRS2,
TMEM14EP, BZW2, EIF3J, OR6K3, MT2A, EXOSC8, HSDL2, OR4P4, WDR43, ANKRD50, CETN2, FAM120C, CREB5, PLD5, CENPI, ESM1, ZNF148, PLEKHA8, RAB3C, GRIN2A, IFITM3, OR5H1, SNX12, INTS6, PYGB,
SMN2, ETAA1, MAP1LC3B, SCN2A, KIF3B, PSAT1, CALU, CSN1S2AP, KRTAP9-2, HAUS1, OR51F2, MUC17, ZSCAN29, SKIL, PYHIN1, ZNF697, ACACA, CXCL3, CCDC160, EDNRA, MT1X, RPE, MAP3K19, PKP4, FASTKD3,
E2F6, OR2T33, ZP3, ISG20L2, CH25H, SIRAL2, YWHAG, RUMY2, RUMY4, OR2T5, SOX4, SDCBP2, TAF9B, FNTA, MPZL3, JADE3, MUC3A, SLC2A12, CETN1, IFNA16, TPD52L2, PPP1R2P1, TP53BP2, ZNF281, TRAF6,
ACTL6A, OR1S2, SUV39H2, SERPINB8, ELMOD2, NEK2, DUSP6, HK2, OR4C46, IFIT2, CLGN, DTX3L, SLC5A6, OR2C1, BACE2, FUT9, CXCL11, ATP2B4, MIR223, ZC2HC1A, ITGB8, FAT1, OR10A6, TMEM164, NUFIP1,
HSP90AB1, CD93, RIF1, PSMA5, PCDH17, CKMT1A, CD248, ZFAND1, DIAPH3, CD59, CXCL6, OR4A47, EIF2S2, TMEM185B, API5, MIR539, FYTTD1, KRTAP9-7, ITGA11, TNPO3, NKD1, FMR1, IFNA6, TBX3, RAB39B,
PDE10A, UBE2N, PMAIP1, STMN1, UNK, TAS2R38, MMP3, MIR154, OR1L8, TEX47, PRPS1L1, OR8B4, RAD51, OR2B2, NABP1, PIGW, RRP15, TMCC1, OR8G5, MYNN, RAD54B, ARL5B, FBXO22, NOS2, TAGLN,
GTPBP10, TAC1, GUCY1B2, TMEM70, KRTAP2-1, NAP1L1, KLHL7, CDC20, ZFP57, MIR511, CDON, OR1D4, PAXBP1, WNT5A, MAN1A2, CDK8, STK3, HSP90AB3P, SRPK1, TCIM, ZNF770, IL23A, DNAJB6, CCL13, RDX,
SPINT4, DEFB1, TSIX, MIR135A2, MAP1LC3B2, MIR451A, SPRR1A, MGST1, SYNCRIP, SLC7A7, PAM, MEMO1, XKRX, CDC25C, CKMT1B, NT5C3A, IFNA14, IRS4, CCNB1, RCN1, EIF2S3B, HSP90AA1, HIKESHI, ZNF99, NBDY,
CEP170, BRD7, LRRC58, CCT7, SPIN4, OR1Q1, OR52N4, PPP1R2B, STK4, PLEKHA8P1, TAS2R42, TSLIG3A, VN1R2, DHX9, XRN2, OR52E2, TOMM40, SNRNP27, MIR532, PERP, DCLRE1B, LRP12, TAS2R39, OR2M5, EXOC8,
MYCT1, CALD1, CCR3, OR11H4, RNFT1, OR5M11, KRTAP19-5, CSTL1, IFNA7, RIPK2, HOOK3, NDRG3, DCLRE1C, CCNT1, CA4, OACYLP, PDE12, TEX21P, MIR759, CCL15, CCDC59, SCAMP5, CRIPTO, ARL13B, PDK3,
CXXC4, POGLUT1, KRTAP9-4, OR4C6, PYGO1, AFG2B, GPR65, OR13C9, FFAR2, MIR216B, OR4K2, CXCL2, GRIK1, IFNA10, AFM, DEFB116, CCT6A, MIR296, MIR382, SNRPB2, TTPAL, CCL3L1, OR5AR1, PEG10, NF1,
MIR128-2, SAMD5, KIF2A, ACAT2, TOR1AIP2, GREM1, PRSS23, CBL, IFT25, OR2F2, CLIC4, OR14C36, INHBA, CCDC54, PRPF40A, IFNA4, SYT11, MIR767, FAM135B, PAX7, LMLN, LCP2, CCL2, IFI27L1, EIF2AK1,
TXN, EBF1, IFNA21, MIR377, ANKRD13D, GGPS1, VAPB, FBXO5, METTL8, DEFB131A, CKAP2, PCDHGA10, ANP32A, RPL19, NUP107, METTL23, KRT17, DGKE, ESRRG, CCDC18, NUP98, P2RX4, HOXD10, ABCC4, MIR28,
PTPN4, UBR7, ZWILCH, ALDH1L2, PIGA, ADAM23, MIR379, MIR653, PPM1K, ZFP36, OR10K2, DACH1, TOP2A, KRTAP2-3, CECR2, OR1D2, B3GNT7, HNRNPF, CBX3, ZMYM1, PDGFC, GAS5, MIR103A1, PTGER3, ZBTB18,
SLC2A14, TMEM132B, OR1D5, ARMH2, PSPH, SLCO1B7, C2CD4A, OR2H1, GRM8, CCL3, MIR101-2, PKIA, RANBP2, GTF2H5, VAMP7, PIN4, MIR449C, GRPEL2, MYO6, FLNC, HRCT1, UCHL5, ELOC
